Organism: Macaca mulatta
Source: Gene Ontology annotations
Aspect: biological process
Evidence codes: IEA electronic annotation

Genes annotated directly (2):
- AKAP6 (A-kinase anchoring protein 6): involved in, IEA
- AMIGO1 (adhesion molecule with Ig like domain 1): involved in, IEA

Further genes annotated to more specific terms (48):
- A0A5F7ZEM1
- APLNR (apelin receptor)
- ATP1B1 (ATPase Na+/K+ transporting subunit beta 1)
- ATP1B2 (ATPase Na+/K+ transporting subunit beta 2)
- ATP1B3 (ATPase Na+/K+ transporting subunit beta 3)
- CAPN3 (calpain 3)
- CASQ1 (calsequestrin 1)
- CD19 (CD19 molecule)
- CEMIP (cell migration inducing hyaluronidase 1)
- CX3CL1 (C-X3-C motif chemokine ligand 1)
- CXCL10 (C-X-C motif chemokine ligand 10)
- CXCL11 (C-X-C motif chemokine ligand 11)
- DRD1 (dopamine receptor D1)
- F2 (coagulation factor II, thrombin)
- F2R (coagulation factor II thrombin receptor)
- F2RL3 (F2R like thrombin or trypsin receptor 3)
- FHL1 (four and a half LIM domains 1)
- FLNA (filamin A)
- FXYD1 (FXYD domain containing ion transport regulator 1)
- FXYD3 (FXYD domain containing ion transport regulator 3)
- FXYD4 (FXYD domain containing ion transport regulator 4)
- FXYD5 (FXYD domain containing ion transport regulator 5)
- FXYD6 (FXYD domain containing ion transport regulator 6)
- FXYD7 (FXYD domain containing ion transport regulator 7)
- GPER1 (G protein-coupled estrogen receptor 1)
- GRM6 (glutamate metabotropic receptor 6)
- HEPH (hephaestin)
- KCNE5 (potassium voltage-gated channel subfamily E regulatory subunit 5)
- KCNH2 (potassium voltage-gated channel subfamily H member 2)
- KCNIP2 (potassium voltage-gated channel interacting protein 2)
- KCNQ1 (potassium voltage-gated channel subfamily Q member 1)
- LACRT (lacritin)
- MS4A1 (membrane spanning 4-domains A1)
- NPPA (natriuretic peptide A)
- NPSR1 (neuropeptide S receptor 1)
- P2RX4 (purinergic receptor P2X 4)
- P2RX7 (purinergic receptor P2X 7)
- PDPK1 (3-phosphoinositide dependent protein kinase 1)
- PLCG1 (phospholipase C gamma 1)
- SNCA (synuclein alpha)
- SRI (sorcin)
- THY1 (Thy-1 cell surface antigen)
- TRPC1 (transient receptor potential cation channel subfamily C member 1)
- TRPC3 (transient receptor potential cation channel subfamily C member 3)
- WNK1 (WNK lysine deficient protein kinase 1)
- WNK2 (WNK lysine deficient protein kinase 2)
- WNK3 (WNK lysine deficient protein kinase 3)
- WNK4 (WNK lysine deficient protein kinase 4)

GO term: positive regulation of cation transmembrane transport
Any process that activates or increases the frequency, rate or extent of cation transmembrane transport.
Identifier: GO:1904064
Synonyms: up regulation of cation transmembrane transport; up-regulation of cation transmembrane transport; upregulation of cation transmembrane transport
Parent terms: is a positive regulation of monoatomic ion transmembrane transport; is a regulation of monoatomic cation transmembrane transport
Regulates: positively regulates monoatomic cation transmembrane transport
Child terms with annotated genes: positive regulation of iron ion transmembrane transport (1); positive regulation of potassium ion transmembrane transport (16); positive regulation of sodium ion transmembrane transport (10); positive regulation of calcium ion transmembrane transport (26)
